# TBPL1 (TATA-box binding protein like 1)

Organism: Homo sapiens
Source: TFLink, small-scale evidence

Targets (1):
- NF1 (neurofibromin 1): inferred by curator [TRRUST]; PMID 15767669, 29087512
